rRNA primary transcript binding
Dictyostelium discoideum, Gene Ontology annotations

Binding to an unprocessed ribosomal RNA transcript.

Identifier: GO:0042134
Synonyms: pre-rRNA binding
Parent terms: is a rRNA binding
Aspect: molecular function
Evidence codes: IBA biological aspect of ancestor; IEA electronic annotation; ISS sequence or structural similarity

Genes annotated directly (4):
- pop4 (RNase MRP protein subunit): enables, ISS
- bxdc2 (brix domain-containing protein): enables, ISS
- imp4 (U3 small nucleolar ribonucleoprotein protein): enables, IEA; IBA
- bxdc5 (brix domain-containing protein): enables, IEA; ISS; IBA
